GO term: regulation of synaptic transmission, glutamatergic
Species: Gallus gallus
Database: Gene Ontology annotations
Description: Any process that modulates the frequency, rate or extent of glutamatergic synaptic transmission, the process of communication from a neuron to another neuron across a synapse using the neurotransmitter glutamate.
Identifier: GO:0051966
Parent terms: is a modulation of chemical synaptic transmission
Regulates: regulates synaptic transmission, glutamatergic
Child terms with annotated genes: negative regulation of synaptic transmission, glutamatergic (2); positive regulation of synaptic transmission, glutamatergic (5); regulation of glutamate secretion, neurotransmission (1)
Aspect: biological process
Evidence codes: IBA biological aspect of ancestor; IEA electronic annotation

Genes annotated directly (3):
- FXR1 (FMR1 autosomal homolog 1): involved in, IEA
- LRRK2 (leucine rich repeat kinase 2): involved in, IEA
- PLPPR4 (phospholipid phosphatase related 4): involved in, IEA

Genes annotated directly: involved in, IBA (10):
GRM1 GRM2 GRM3 GRM4 GRM5 GRM7 GRM8 HOMER1 HOMER2 OPHN1

Further genes annotated to more specific terms (8):
- ATAD1 (ATPase family, AAA domain containing 1)
- CACNG2 (calcium voltage-gated channel auxiliary subunit gamma 2)
- CACNG3 (calcium voltage-gated channel auxiliary subunit gamma 3)
- CACNG4 (calcium voltage-gated channel auxiliary subunit gamma 4)
- DRD2 (dopamine receptor D2)
- NPS (neuropeptide S)
- RELN (reelin)
- SLC38A2 (solute carrier family 38 member 2)
